Organism: Mus musculus
Source: Alliance of Genome Resources curated wild-type expression (part 2 of 2)
Aspect: anatomical structure

Genes expressed here, continued:
- Mmp3: (TS21, RT-PCR) PMID:9108368; (TS23, RNA in situ) PMID:9108368; 4 more
- Smad9: (TS24, knock-in reporter) PMID:16765933
- Epha4: (TS21, RNA in situ) PMID:7609620
- Sebox (SEBOX homeobox): (TS23, RNA in situ) PMID:21267068
- Hsp90aa1: (TS23, RNA in situ) PMID:21267068
- Mybbp1a: (TS23, RNA in situ) PMID:21267068
- Tmco1: (TS23, RNA in situ) PMID:21267068
- Fgfr2: (TS22, RNA in situ) PMID:1667382
- Dlg2: (TS23, RNA in situ) PMID:21267068
- Vwce: (TS23, RNA in situ) PMID:21267068
- Stac3: (TS25, RT-PCR) PMID:40429791
- Zfp422: (TS24, immunohistochemistry) PMID:12952191; (TS23, immunohistochemistry) PMID:12952191; 2 more
- Irf4: (TS25, RT-PCR) PMID:30684382
- Thbs2: (TS23, immunohistochemistry) PMID:9705966; (TS21, immunohistochemistry) PMID:10669089; 1 more
- Fat1 (FAT atypical cadherin 1): (TS23, RNA in situ) PMID:21267068
- Kirrel1: (TS23, RNA in situ) PMID:21267068
- Oas1a: (TS23, RNA in situ) PMID:21267068
- Rwdd2b (RWD domain containing 2B): (TS21, RNA in situ) PMID:10729227
- Bcat1: (TS23, RNA in situ) PMID:21267068
- C1galt1: (TS23, RNA in situ) PMID:21267068
- Slc35e1: (TS23, RNA in situ) PMID:21267068
- Urm1: (TS23, RNA in situ) PMID:21267068
- Egr1: (TS24, RNA in situ) PMID:1489725; (TS23, RNA in situ) PMID:1489725
- Porcn: (TS21, western) PMID:40071146; (TS21, RT-PCR) PMID:40071146
- Rab4b: (TS23, RNA in situ) PMID:21267068
- Hnrnph1 (heterogeneous nuclear ribonucleoprotein H1): (TS21, RT-PCR) PMID:40071146
- Creld2: (TS23, RNA in situ) PMID:21267068
- Mir686: (TS23, RNA in situ) PMID:21267068
- Lgi2: (TS23, RNA in situ) PMID:21267068
- Odr4: (TS23, RNA in situ) PMID:21267068
- Gsc: (TS23, RNA in situ) PMID:21267068
- Ddit3: (TS21, RT-PCR) PMID:40071146
- Sult2a1: (TS22, RNA in situ) PMID:30452639
- Gas5: (TS21, RT-PCR) PMID:40071146
- Ankrd6: (TS23, RNA in situ) PMID:21267068
- Spcs1: (TS23, RNA in situ) PMID:21267068
- Ccn2: (TS25, RNA in situ) PMID:15981023
- Ivns1abp: (TS23, RNA in situ) PMID:21267068
- Sh3pxd2b (SH3 and PX domains 2B): (TS23, RNA in situ) PMID:21267068
- Nt5dc2: (TS23, RNA in situ) PMID:21267068
- Carmil1: (TS23, RNA in situ) PMID:21267068
- Rdh10: (TS22, RNA in situ) PMID:17849458
- Hexa: (TS23, RNA in situ) PMID:21267068
- Slc68a1 (solute carrier family 68 member 1): (TS23, RNA in situ) PMID:21267068
- Klf4 (Kruppel-like transcription factor 4 (gut)): (TS23, RNA in situ) PMID:21267068
- Il21r: (TS23, RNA in situ) PMID:21267068
- Pdgfa: (TS22, immunohistochemistry) PMID:8901196
- Bmp2: (TS21, RNA in situ) PMID:23891934; (TS21, RNA in situ) PMID:18572160; 4 more
- Wfs1 (wolframin ER transmembrane glycoprotein): (TS23, RNA in situ) PMID:21267068
- Map1lc3a: (TS24, immunohistochemistry) PMID:23052835
- Dmp1: (TS26, RNA in situ) PMID:26428891; (TS26, RNA in situ) PMID:25978185; 10 more
- Ltbr: (TS23, RNA in situ) PMID:21267068
- Erbb2: (TS21, western) PMID:42060361; (TS23, immunohistochemistry) PMID:42060361; 1 more
- Prr5l: (TS23, RNA in situ) PMID:21267068
- Spon1: (TS23, RNA in situ) PMID:21267068
- Elk3: (TS24, RNA in situ) PMID:11287193
- Loxl4: (TS23, RNA in situ) PMID:21267068
- Bglap2: (TS26, RT-PCR) PMID:12434152; (TS23, immunohistochemistry) PMID:33178702
- Mkx: (TS22, RNA in situ) PMID:16426902
- Acsl5: (TS23, RNA in situ) PMID:21267068
- Sparc: (TS22, RNA in situ) PMID:11685542; (TS24, RNA in situ) PMID:11685542
- Uchl4: (TS23, RNA in situ) PMID:21267068
- Flrt3: (TS23, RNA in situ) PMID:21267068
- Prg4: (TS23, RNA in situ) PMID:21267068; (TS26, RNA in situ) PMID:17191253
- Aspn: (TS26, RNA in situ) PMID:11152695; (TS23, RNA in situ) PMID:11152695
- Mustn1: (TS25, RT-PCR) PMID:40429791
- Crabp1: (TS21, RNA in situ) PMID:1333403; (TS22, RNA in situ) PMID:1663469
- Krt6a: (TS21, RNA in situ) PMID:25104574; (TS21, immunohistochemistry) PMID:25704602
- Sack1h (scaffolding CK1 anchoring protein H): (TS28, RNA in situ) PMID:19545854
- Serinc3: (TS23, RNA in situ) PMID:21267068
- Cav3: (TS25, RT-PCR) PMID:40429791
- Gli1: (TS23, RNA in situ) PMID:17191253; (TS23, RNA in situ) PMID:21267068; 1 more
- Zbtb7c: (TS23, RNA in situ) PMID:21267068
- Cartpt: (TS23, RNA in situ) PMID:21267068
- Mir697: (TS23, RNA in situ) PMID:21267068
- Sema3d: (TS23, RNA in situ) PMID:21267068
- Mdk: (TS21, RNA in situ) PMID:7698992; (TS21, immunohistochemistry) PMID:7867507; 3 more
- Adamts1: (TS23, RNA in situ) PMID:21267068
- Pdgfra: (TS22, knock-in reporter) PMID:25884589; (TS22, immunohistochemistry) PMID:8901196; 1 more
- Adcy3: (TS21, immunohistochemistry) PMID:28122017; (TS25, immunohistochemistry) PMID:28122017; 2 more
- Ckb: (TS23, RNA in situ) PMID:21267068
- Insig2: (TS23, RNA in situ) PMID:21267068
- Mrpl17: (TS23, RNA in situ) PMID:21267068
- Igfbp2: (TS22, RT-PCR) PMID:15721138; (TS21, RT-PCR) PMID:15721138
- Orc6: (TS23, RNA in situ) PMID:21267068
- Dkk1 (dickkopf WNT signaling pathway inhibitor 1): (TS23, RNA in situ) PMID:21267068; (TS24, RNA in situ) PMID:16195809
- Gpr153: (TS23, RNA in situ) PMID:21267068
- Hhip: (TS23, RNA in situ) PMID:21267068
- Hey1: (TS21, RNA in situ) PMID:29155305; (TS23, RNA in situ) PMID:21267068
- Foxj1: (TS22, western) PMID:18723525
- Pcdh10: (TS23, RNA in situ) PMID:21267068
- Ofcc1 (orofacial cleft 1 candidate 1): (TS22, RNA in situ) PMID:19766735
- Kif4: (TS21, RNA in situ) PMID:31616463; (TS22, RNA in situ) PMID:31616463
- Mst1r: (TS24, RNA in situ) PMID:8545120
- Gxylt2: (TS23, RNA in situ) PMID:21267068
- Rcc1: (TS23, RNA in situ) PMID:21267068
- Ccl17: (TS25, RT-PCR) PMID:30684382
- Golga2: (TS23, RNA in situ) PMID:21267068
- Bcl2a1a: (TS23, RNA in situ) PMID:21267068
- Pcsk6 (proprotein convertase subtilisin/kexin type 6): (TS23, RNA in situ) PMID:21267068
- Galnt1: (TS23, RNA in situ) PMID:21267068; (TS22, RNA in situ) PMID:11159923; 1 more
- Fbl: (TS22, RNA in situ) PMID:35041640
- Panx3: (TS23, RNA in situ) PMID:21267068
- Tmem97: (TS23, RNA in situ) PMID:21267068
- Mycn: (TS21, RNA in situ) PMID:1459449
- Itga11: (TS23, RNA in situ) PMID:21267068
- Tcf25: (TS23, RNA in situ) PMID:21267068
- Robo1: (TS23, RNA in situ) PMID:21267068
- Rasa3: (TS23, RNA in situ) PMID:21267068
- Smo (smoothened, frizzled class receptor): (TS23, RNA in situ) PMID:17191253
- Rarg: (TS23, RNA in situ) PMID:21267068
- Mlec: (TS23, RNA in situ) PMID:21267068
- Fam167a: (TS23, RNA in situ) PMID:21267068
- Ide: (TS23, RNA in situ) PMID:21267068
- Rab23: (TS22, RNA in situ) PMID:15721142; (TS21, RNA in situ) PMID:15721142
- Trnp1: (TS23, RNA in situ) PMID:21267068
- Kank1: (TS23, RNA in situ) PMID:21267068
- Gm4755: (TS23, RNA in situ) PMID:21267068
- Pth1r (parathyroid hormone 1 receptor): (TS23, RNA in situ) PMID:21267068; (TS26, RNA in situ) PMID:17191253
- Grm4: (TS23, RNA in situ) PMID:21267068
- Tnfrsf19 (tumor necrosis factor receptor superfamily, member 19): (TS23, RNA in situ) PMID:21267068
- Fam110d: (TS23, RNA in situ) PMID:21267068
- Dctpp1: (TS23, RNA in situ) PMID:21267068
- Rhbdl2: (TS23, RNA in situ) PMID:21267068
- Copa: (TS23, RNA in situ) PMID:21267068
- Pus3: (TS23, RNA in situ) PMID:21267068
- Bnc2: (TS21, RNA in situ) PMID:31051115
- Mtnr1a: (TS27, immunohistochemistry) PMID:27494172; (TS28, immunohistochemistry) PMID:27494172; 1 more
- Nog: (TS23, RNA in situ) PMID:21267068; (TS21, immunohistochemistry) PMID:25704602
- Krt32: (TS23, RNA in situ) PMID:21267068
- Etv6: (TS27, RNA in situ) PMID:15618518
- Trp53inp2: (TS25, RT-PCR) PMID:40429791
- Arhgap29: (TS25, immunohistochemistry) PMID:40429791
- Anxa1: (TS23, RNA in situ) PMID:21267068
- Bub1b: (TS23, RNA in situ) PMID:21267068
- Capg: (TS23, RNA in situ) PMID:21267068
- C1qtnf2 (C1q and tumor necrosis factor related protein 2): (TS23, RNA in situ) PMID:21267068
- Tns3: (TS23, RNA in situ) PMID:21267068
- Flnb: (TS23, RNA in situ) PMID:21267068
- Camk1: (TS25, RT-PCR) PMID:40429791
- Slc2a13: (TS23, RNA in situ) PMID:21267068
- Traf1: (TS23, RNA in situ) PMID:21267068
- Armcx3: (TS23, RNA in situ) PMID:21267068
- Lrrfip2: (TS23, RNA in situ) PMID:21267068
- Apex1: (TS23, RNA in situ) PMID:21267068
- Slc26a7: (TS23, RNA in situ) PMID:21267068
- Mir670: (TS23, RNA in situ) PMID:21267068
- Kdelr2: (TS23, RNA in situ) PMID:21267068
- Acsl4: (TS23, RNA in situ) PMID:21267068
- Smim14: (TS23, RNA in situ) PMID:21267068
- Rnmt: (TS23, RNA in situ) PMID:21267068
- Skil: (TS22, RNA in situ) PMID:8834472
- Pdxk: (TS23, RNA in situ) PMID:21267068
- Ptprv: (TS23, RNA in situ) PMID:21267068
- Frzb: (TS23, RNA in situ) PMID:21267068; (TS25, RNA in situ) PMID:9178261
- Tgfbr2: (TS21, RT-PCR) PMID:10446266; (TS22, RT-PCR) PMID:10446266; 1 more
- Prrx2: (TS24, RT-PCR) PMID:12713735; (TS22, immunohistochemistry) PMID:11748565; 2 more
- Opa3: (TS22, RNA in situ) PMID:27106103
- Rspo2 (R-spondin 2): (TS23, RNA in situ) PMID:21267068
- Fkbp11: (TS23, RNA in situ) PMID:21267068
- Slc35b2: (TS23, RNA in situ) PMID:21267068
- Zfp469: (TS23, RNA in situ) PMID:21267068
- Gpx7 (glutathione peroxidase 7): (TS23, RNA in situ) PMID:21267068
- Mmp16: (TS23, RNA in situ) PMID:21267068
- Atp6v1b1: (TS21, western) PMID:41330162; (TS24, RNA in situ) PMID:7945239
- Jak2: (TS23, RNA in situ) PMID:21267068
- Cd1d1: (TS23, RNA in situ) PMID:21267068
- Col2a1: (TS23, RNA in situ) PMID:10580848; (TS23, RNA in situ) PMID:17191253; 6 more
- Vldlr: (TS23, RNA in situ) PMID:21267068
- Ccn4: (TS23, RNA in situ) PMID:21267068
- Riox1: (TS23, RNA in situ) PMID:19927124
- Cd86: (TS25, RT-PCR) PMID:30684382
- Mir339: (TS23, RNA in situ) PMID:21267068
- Avpi1: (TS23, RNA in situ) PMID:21267068
- Foxf1: (TS21, immunohistochemistry) PMID:27180663
- Arl4a: (TS23, RNA in situ) PMID:21267068
- Igf2: (TS21, RT-PCR) PMID:15721138; (TS22, RT-PCR) PMID:15721138
- Atp6v0c: (TS23, RNA in situ) PMID:21267068
- Fat3: (TS23, RNA in situ) PMID:21267068
- Tmem132d (transmembrane protein 132D): (TS23, RNA in situ) PMID:21267068
- Cd276: (TS26, RNA in situ) PMID:15317945
- Ism1: (TS23, RNA in situ) PMID:21267068
- Camsap2: (TS23, RNA in situ) PMID:21267068
- Me2: (TS23, RNA in situ) PMID:21267068
- Slc35b1: (TS23, RNA in situ) PMID:21267068
- Mmp9: (TS24, RNA in situ) PMID:30822518; (TS22, RT-PCR) PMID:9108368; 7 more
- Wwp2: (TS23, RNA in situ) PMID:21267068
- Epha2: (TS22, immunohistochemistry) PMID:8183555
- Natd1: (TS23, RNA in situ) PMID:21267068
- Gpx3: (TS24, RNA in situ) PMID:9508085
- Pdgfrb: (TS22, immunohistochemistry) PMID:8901196
- Plxnb2 (plexin B2): (TS23, RNA in situ) PMID:21267068
- Mbnl1: (TS24, RNA in situ) PMID:12915312
- Ptgis: (TS23, RNA in situ) PMID:21267068
- Fbln2: (TS26, immunohistochemistry) PMID:8850569; (TS21, RNA in situ) PMID:8850569
- Mvp: (TS23, RNA in situ) PMID:21267068
- Srl: (TS25, RT-PCR) PMID:40429791
- Trio: (TS23, RNA in situ) PMID:33754063; (TS27, immunohistochemistry) PMID:33754063; 5 more
- Txnrd1 (thioredoxin reductase 1): (TS23, RNA in situ) PMID:21267068
- Bglap (bone gamma carboxyglutamate protein): (TS23, immunohistochemistry) PMID:33178702; (TS26, RT-PCR) PMID:12434152
- Anpep (alanyl aminopeptidase, membrane): (TS23, RNA in situ) PMID:21267068
- Slc7a1: (TS23, RNA in situ) PMID:21267068
- Cgref1: (TS23, RNA in situ) PMID:21267068
- Nbl1: (TS23, RNA in situ) PMID:21267068
- Idi1: (TS23, RNA in situ) PMID:21267068
- Tmem119: (TS23, RNA in situ) PMID:21267068
- Tank: (TS23, RNA in situ) PMID:21267068
- Hs3st3a1: (TS23, RNA in situ) PMID:21267068
- Tnfrsf11a: (TS28, RT-PCR) PMID:17878071
- Ndufa9: (TS23, RNA in situ) PMID:21267068
- Msx1: (TS21, RNA in situ) PMID:2565278; (TS22, RNA in situ) PMID:1353971; 2 more
- Pdia5: (TS23, RNA in situ) PMID:21267068
- Spns2 (SPNS lysolipid transporter 2, sphingosine-1-phosphate): (TS23, RNA in situ) PMID:21267068
- Tex48: (TS23, RNA in situ) PMID:21267068
- Bmp3: (TS23, RNA in situ) PMID:21267068
- Zswim6: (TS23, RNA in situ) PMID:21267068
- Ascl2: (TS23, RNA in situ) PMID:21267068
- Il10 (interleukin 10): (TS25, RT-PCR) PMID:30684382
- Eif2s1: (TS23, RNA in situ) PMID:21267068
- Slc1a5: (TS23, RNA in situ) PMID:21267068
- Mir300: (TS23, RNA in situ) PMID:21267068
- Angptl2 (angiopoietin-like 2): (TS23, RNA in situ) PMID:21267068
- Fgf8: (TS23, RNA in situ) PMID:10381577
- Msrb3: (TS23, RNA in situ) PMID:21267068
- Pgd: (TS23, RNA in situ) PMID:21267068
- Btrc: (TS22, RNA in situ) PMID:15721142; (TS21, RNA in situ) PMID:15721142
- Gpc4: (TS23, RNA in situ) PMID:21267068
- Cfh: (TS23, RNA in situ) PMID:21267068
- Fam111a: (TS23, RNA in situ) PMID:21267068
- Mrpl20: (TS23, RNA in situ) PMID:21267068
- Aimp1 (aminoacyl tRNA synthetase complex-interacting multifunctional protein 1): (TS23, RNA in situ) PMID:9770485; (TS25, RNA in situ) PMID:9770485
- Eln: (TS23, RNA in situ) PMID:21267068
- Acp5: (TS27, immunohistochemistry) PMID:30684382
- Adgra3: (TS23, RNA in situ) PMID:21267068
- Lyar: (TS23, RNA in situ) PMID:21267068
- Amelx: (TS24, RT-PCR) PMID:9074935; (TS24, immunohistochemistry) PMID:19097165; 10 more
- Suclg2: (TS23, RNA in situ) PMID:21267068
- Alpl: (TS27, immunohistochemistry) PMID:38619396; (TS21, immunohistochemistry) PMID:38619396; 1 more
- Fgf18: (TS21, RNA in situ) PMID:33034111; (TS25, RT-PCR) PMID:40429791; 1 more
- Crispld1: (TS23, RNA in situ) PMID:21267068
- Sulf1: (TS24, RNA in situ) PMID:18213582
- Pgk1: (TS23, RNA in situ) PMID:21267068
- Pecam1: (TS22, immunohistochemistry) PMID:30837894; (TS23, immunohistochemistry) PMID:30837894
- Cd1d2: (TS23, RNA in situ) PMID:21267068
- Kdr: (TS22, RNA in situ) PMID:7681362
- Foxc2: (TS23, RNA in situ) PMID:14512019
- Runx1: (TS27, knock-in reporter) PMID:12811823; (TS21, RNA in situ) PMID:14516670; 1 more
- Mtnr1b: (TS26, immunohistochemistry) PMID:27494172; (TS28, immunohistochemistry) PMID:27494172; 1 more
- Pam: (TS23, RNA in situ) PMID:21267068
- Hgf: (TS23, RNA in situ) PMID:8408200; (TS21, RNA in situ) PMID:8408200
- Grpel1: (TS23, RNA in situ) PMID:21267068
- Prrx1: (TS22, western) PMID:11747080; (TS24, western) PMID:11747080; 6 more
- Epdr1: (TS23, RNA in situ) PMID:21267068
- Pax3: (TS21, RNA in situ) PMID:2022185
- Npnt: (TS23, RNA in situ) PMID:21267068
- Ube2j1: (TS23, RNA in situ) PMID:21267068
- E030007A22Rik: (TS23, RNA in situ) PMID:21267068
- Hnrnph3: (TS21, RT-PCR) PMID:40071146
- Mgp: (TS27, RNA in situ) PMID:7754814
- Col19a1: (TS23, RNA in situ) PMID:21267068
- Galnt10: (TS22, RNA in situ) PMID:11278534; (TS22, RNA in situ) PMID:11159923
- Evc2: (TS23, knock-in reporter) PMID:27164562; (TS28, immunohistochemistry) PMID:27164562
- Ebp (EBP cholestenol delta-isomerase): (TS23, RNA in situ) PMID:21267068
- Slc25a46 (solute carrier family 25, member 46): (TS23, RNA in situ) PMID:21267068
- Ahr: (TS23, immunohistochemistry) PMID:8589437
- Nfkbia (nuclear factor of kappa light polypeptide gene enhancer in B cells inhibitor, alpha): (TS23, RNA in situ) PMID:21267068
- Mir412 (microRNA 412): (TS23, RNA in situ) PMID:21267068
- Ribc2 (RIB43A domain with coiled-coils 2): (TS23, RNA in situ) PMID:21267068
- St6galnac6: (TS23, RNA in situ) PMID:21267068
- Ccdc88c: (TS23, RNA in situ) PMID:21267068
- Gab2: (TS25, RT-PCR) PMID:40429791
- Bcl2a1d: (TS23, RNA in situ) PMID:21267068
- Cxcl12: (TS25, RT-PCR) PMID:30684382
- Myod1: (TS23, RNA in situ) PMID:19198652
- Tgfb1: (TS22, RNA in situ) PMID:7485998; (TS23, RNA in situ) PMID:21267068; 1 more
- Nsd2: (TS21, immunohistochemistry) PMID:25677622; (TS23, immunohistochemistry) PMID:25677622; 1 more
- Cacnb1: (TS25, RT-PCR) PMID:40429791
- Tcf7: (TS22, RNA in situ) PMID:8223271
- Rnaset2a: (TS23, RNA in situ) PMID:21267068
- Phospho1: (TS26, immunohistochemistry) PMID:23694930; (TS23, RNA in situ) PMID:21267068
- Ptch1: (TS23, RNA in situ) PMID:21267068; (TS23, RNA in situ) PMID:17191253; 1 more
- Lpar3 (lysophosphatidic acid receptor 3): (TS23, RNA in situ) PMID:21267068
- Pomt2 (protein-O-mannosyltransferase 2): (TS23, RNA in situ) PMID:21267068
- Mapk3: (TS21, western) PMID:42060361; (TS21, immunohistochemistry) PMID:42060361
- Ifitm5: (TS24, immunohistochemistry) PMID:39742474; (TS23, immunohistochemistry) PMID:18442316
- Iqgap2: (TS23, RNA in situ) PMID:21267068
- Cyb5b: (TS23, RNA in situ) PMID:21267068
- Cyb561a3: (TS23, RNA in situ) PMID:21267068
- Brd2: (TS23, RNA in situ) PMID:21267068
- S100a10: (TS23, RNA in situ) PMID:21267068
- Idh3a: (TS23, RNA in situ) PMID:21267068
- Ppp1r3b: (TS23, RNA in situ) PMID:21267068
- Selenos: (TS23, RNA in situ) PMID:21267068
- Klf2: (TS23, RNA in situ) PMID:21267068
- Plk2: (TS23, RNA in situ) PMID:21267068
- Pebp4: (TS23, RNA in situ) PMID:21267068
- Qsox1: (TS23, RNA in situ) PMID:21267068
- Igfbp5: (TS21, RT-PCR) PMID:15721138; (TS22, RT-PCR) PMID:15721138
- Slc7a2: (TS23, RNA in situ) PMID:21267068
- Ndufs1: (TS23, RNA in situ) PMID:21267068
- Ldlr: (TS23, RNA in situ) PMID:21267068
- Col10a1: (TS24, RNA in situ) PMID:10580848; (TS25, RNA in situ) PMID:15981023; 3 more
- Il12rb1: (TS23, RNA in situ) PMID:21267068
- Rai14: (TS23, RNA in situ) PMID:21267068
- P3h1 (prolyl 3-hydroxylase 1): (TS23, RNA in situ) PMID:21267068
- Atf4: (TS21, RT-PCR) PMID:40071146
- Srpx2: (TS23, RNA in situ) PMID:21267068
- Prkaca: (TS25, RT-PCR) PMID:40429791
- Fgf10: (TS21, RNA in situ) PMID:22972661
- Snhg16 (small nucleolar RNA host gene 16): (TS21, RT-PCR) PMID:40071146
- Iqgap1: (TS23, RNA in situ) PMID:21267068
- Col9a1: (TS23, RNA in situ) PMID:21267068
- Scara3: (TS23, RNA in situ) PMID:21267068
- Mmp13: (TS25, immunohistochemistry) PMID:16636074; (TS25, immunohistochemistry) PMID:7669731; 10 more
- Tent5a: (TS23, RNA in situ) PMID:21267068
- Alx4: (TS23, RNA in situ) PMID:21267068
- Srprb: (TS23, RNA in situ) PMID:21267068
- Nnat: (TS23, RNA in situ) PMID:7556909
- Six1: (TS21, RNA in situ) PMID:39320016
- Gfy: (TS23, RNA in situ) PMID:21267068
- Pak1 (p21 (RAC1) activated kinase 1): (TS23, RNA in situ) PMID:21267068
- Slc38a10: (TS23, RNA in situ) PMID:21267068
- Nuak1: (TS23, RNA in situ) PMID:21267068
- Slc36a1 (solute carrier family 36 (proton/amino acid symporter), member 1): (TS23, RNA in situ) PMID:21267068
- Trpv4: (TS23, RNA in situ) PMID:21267068; (TS25, knock-in reporter) PMID:33620083; 1 more
- Pitx1: (TS21, northern) PMID:10101115; (TS25, RNA in situ) PMID:8755540; 1 more
- Eif3i (eukaryotic translation initiation factor 3, subunit I): (TS24, immunohistochemistry) PMID:22260994; (TS28, immunohistochemistry) PMID:22260994
- C2cd2l: (TS23, RNA in situ) PMID:21267068
- Prdm10: (TS24, immunohistochemistry) PMID:20132732
- Syna: (TS23, RNA in situ) PMID:21267068
- Fosl2: (TS23, RNA in situ) PMID:21267068; (TS25, RNA in situ) PMID:7700631; 3 more
- Lum: (TS24, immunohistochemistry) PMID:12128073
- Erlec1: (TS23, RNA in situ) PMID:21267068
- Igfbp4: (TS22, RT-PCR) PMID:15721138; (TS21, RT-PCR) PMID:15721138
- Timp2 (tissue inhibitor of metalloproteinase 2): (TS21, RT-PCR) PMID:9108368; (TS23, RT-PCR) PMID:9108368; 3 more
- St3gal1: (TS23, RNA in situ) PMID:21267068
- Pthlh: (TS23, RNA in situ) PMID:17191253; (TS26, RNA in situ) PMID:17191253
- Vstm2a: (TS23, RNA in situ) PMID:21267068
- Fancc (Fanconi anemia, complementation group C): (TS27, RNA in situ) PMID:8789444
- Cstb: (TS23, RNA in situ) PMID:21267068
- Herc1: (TS23, RNA in situ) PMID:21267068
- Helt: (TS25, RT-PCR) PMID:30684382
- Lgmn: (TS23, RNA in situ) PMID:21267068
- Entpd3: (TS23, RNA in situ) PMID:21267068
- Fosb: (TS25, immunohistochemistry) PMID:8668344
- Metrnl: (TS23, RNA in situ) PMID:21267068

Further genes annotated to more specific terms (33):
Axin2, Bmpr1a, C1qtnf3, Cdon, Ctnnb1, Eif2ak2, Fam20b, Fgfr1, Fgfr3, Lef1, Lgr5, Lrrc8a, Mepe, Ntn1, Osr1, Osr2, Rxrg, Sdc1, Shox2, Snai1, Sox5, Sox6, Stc1, Timp3, Twist1,
Vcan, Vcl, Wnt4, Wnt5a, Wnt6, Wnt9a, Ywhae, Zfp445

Structure: mandible
Identifier: EMAPA:18290
Parent terms: is a jaw bone; part of lower jaw skeleton
Child terms with annotated genes: mandible mesenchyme (26); mandible ramus (60); mandible alveolar process (6)
